PAM complex, Tim23 associated import motor
Rattus norvegicus, Gene Ontology annotations

Protein complex located on the matrix side of the mitochondrial inner membrane and associated with the TIM23 mitochondrial import inner membrane translocase complex (GO:0005744); ATPase motor activity to drive import of proteins into the mitochondrial matrix.

Identifier: GO:0001405
Synonyms: mitochondrial import motor; PAM complex; pre-sequence translocase-associated import motor; presequence translocase-associated import motor
Parent terms: is a inner mitochondrial membrane protein complex; part of TIM23 mitochondrial import inner membrane translocase complex; part of mitochondrial matrix
Aspect: cellular component
Evidence codes: IBA biological aspect of ancestor; IEA electronic annotation; ISO sequence orthology

Genes annotated directly (4):
- Grpel1 (GrpE-like 1, mitochondrial): part of, IBA
- Grpel2 (GrpE-like 2, mitochondrial): part of, IBA
- Pam16 (presequence translocase associated motor 16): part of, IEA; ISO
- Timm44 (translocase of inner mitochondrial membrane 44): part of, IBA
